microRNA set: positive regulation of catalytic activity
Species: Homo sapiens
Database: miEAA, miRPathDB GO Biological process mature

microRNAs (81):
hsa-miR-376c-3p hsa-miR-378b hsa-miR-196b-5p hsa-miR-487b-3p hsa-miR-125a-5p hsa-miR-24-3p hsa-miR-124-3p hsa-let-7c-3p hsa-miR-206 hsa-miR-1255b-5p hsa-miR-152-3p hsa-miR-199a-5p hsa-miR-138-5p hsa-miR-34c-5p hsa-miR-1-3p hsa-miR-503-5p hsa-miR-130a-3p hsa-miR-96-5p hsa-miR-133b hsa-miR-125b-5p hsa-miR-663a hsa-miR-128-3p hsa-miR-494-3p hsa-miR-29a-3p hsa-miR-27a-3p
hsa-miR-30c-5p hsa-miR-448 hsa-miR-429 hsa-miR-9-5p hsa-miR-200a-3p hsa-miR-497-5p hsa-miR-199a-3p hsa-miR-378a-3p hsa-miR-106a-5p hsa-miR-2861 hsa-miR-132-3p hsa-miR-195-5p hsa-miR-203a-3p hsa-miR-214-3p hsa-miR-1255a hsa-miR-146a-5p hsa-miR-198 hsa-miR-29b-3p hsa-miR-6763-5p hsa-miR-20a-5p hsa-miR-126-3p hsa-miR-708-5p hsa-miR-34a-5p hsa-miR-422a hsa-miR-224-5p
hsa-miR-22-3p hsa-miR-200c-3p hsa-miR-193b-3p hsa-miR-185-5p hsa-let-7a-2-3p hsa-miR-200b-3p hsa-miR-3150a-3p hsa-miR-892b hsa-miR-130b-3p hsa-miR-205-5p hsa-miR-155-5p hsa-miR-744-5p hsa-miR-18a-5p hsa-let-7g-3p hsa-miR-15b-5p hsa-miR-424-5p hsa-miR-145-5p hsa-miR-17-5p hsa-miR-92a-1-5p hsa-miR-148a-3p hsa-miR-21-5p hsa-miR-182-5p hsa-miR-215-5p hsa-miR-26a-5p hsa-miR-19a-3p
hsa-miR-16-5p hsa-miR-34a-3p hsa-miR-15a-5p hsa-miR-451a hsa-miR-181a-5p hsa-miR-135a-5p
